Organism: Xenopus laevis
Source: Xenbase phenotype annotations

Genes whose perturbation gives this phenotype (3):
- evi5.L (ecotropic viral integration site 5 L homeolog): morpholino injection PMID:36605717
- evi5.S (ecotropic viral integration site 5 S homeolog): morpholino injection PMID:36605717
- il11ra.L (interleukin 11 receptor subunit alpha L homeolog): CRISPR PMID:35115663

Phenotype: abnormal regenerating tail
Abnormality of regenerating tail.
Identifier: XPO:0100059
Synonyms: abnormality of regenerating tail
